GO term: eukaryotic translation initiation factor 2 complex
Species: Mus musculus
Database: Gene Ontology annotations
Description: Complex of three heterogeneous polypeptide chains, that form a ternary complex with initiator methionyl-tRNA and GTP. This ternary complex binds to free 40S subunit, which subsequently binds the 5' end of mRNA.
Identifier: GO:0005850
Synonyms: eIF-2; eIF2
Parent terms: is a protein-containing complex; part of cytoplasm
Aspect: cellular component
Evidence codes: IBA biological aspect of ancestor; IEA electronic annotation; ISO sequence orthology; ISS sequence or structural similarity

Genes annotated directly (6):
- Eif2a (eukaryotic translation initiation factor 2A): part of, ISS; IBA; IEA; ISO
- Eif2b1 (eukaryotic translation initiation factor 2B, subunit alpha): part of, ISO
- Eif2s1 (eukaryotic translation initiation factor 2, subunit 1 alpha): part of, ISS; IBA; ISO; IEA; 1 more
- Eif2s2 (eukaryotic translation initiation factor 2 subunit 2 beta): part of, ISS; IBA; IEA; ISO; 1 more
- Eif2s3x (eukaryotic translation initiation factor 2, subunit 3, structural gene X-linked): part of, ISS; IBA; ISO; ISS PMID:31836389
- Eif2s3y (eukaryotic translation initiation factor 2, subunit 3, structural gene Y-linked): part of, ISS; IBA; ISO
